retromer complex
Bos taurus, Gene Ontology annotations

A conserved hetero-pentameric membrane-associated complex involved in retrograde transport from endosomes to the Golgi apparatus. The budding yeast retromer comprises Vps35p, Vps29p, Vps26p, Vps5p, and Vps17p. The mammalian complex shows slight variation in composition compared to yeast, and comprises SNX1 or SNX2, SNX5 or SNX6, VPS26A or VPS26B, VPS29, and VPS35.

Identifier: GO:0030904
Parent terms: is a membrane protein complex; part of endomembrane system
Child terms with annotated genes: retromer, tubulation complex (2); retromer, cargo-selective complex (3)
Aspect: cellular component
Evidence codes: IBA biological aspect of ancestor; IEA electronic annotation; ISS sequence or structural similarity

Genes annotated directly (8):
- SNX2 (sorting nexin 2): part of, IEA
- VPS35 (VPS35 retromer complex component): part of, ISS; IBA; IEA
- SNX27 (sorting nexin 27): colocalizes with, ISS
- TBC1D5 (TBC1 domain family member 5): part of, IBA; IEA
- VPS29 (VPS29 retromer complex component): part of, IEA; ISS; IBA
- SNX1 (sorting nexin 1): part of, IEA
- DENND5A (DENN domain containing 5A): colocalizes with, IEA
- SNX8 (sorting nexin 8): colocalizes with, ISS

Further genes annotated to more specific terms (2):
VPS26A, VPS26B
